GO term: regulation of lung blood pressure
Species: Gallus gallus
Database: Gene Ontology annotations
Description: The process that modulates the force with which blood travels through the lungs. The process is controlled by a balance of processes that increase pressure and decrease pressure.
Identifier: GO:0014916
Synonyms: regulation of pulmonary blood pressure
Parent terms: is a regulation of blood pressure
Aspect: biological process
Evidence codes: IEA electronic annotation

Genes annotated directly (1):
- BMPR2 (bone morphogenetic protein receptor type 2): involved in, IEA
